Organism: Homo sapiens
Source: Harmonizome dataset InterPro Predicted Protein Domain Annotations
Set type: protein domain
Association: protein-protein domain associations by sequence similarity to domain signatures
Measurement: association by computational motif search

Genes (102):
A2M, A2ML1, AREL1, ARHGDIA, ARHGDIB, ARHGDIG, ARR3, ARRB1, ARRB2, ARRDC1, ARRDC2, ARRDC3, ARRDC4, ARRDC5, ASCC3, CAMTA1, CAMTA2, CD109, CPAMD8, EBF1, EBF2, EBF3, EBF4, EPB42, EXOC2,
F13A1, FLNA, FLNB, FLNC, GBE1, KCNJ1, KCNJ10, KCNJ11, KCNJ12, KCNJ13, KCNJ14, KCNJ15, KCNJ16, KCNJ2, KCNJ3, KCNJ4, KCNJ5, KCNJ6, KCNJ8, KCNJ9, LY86, LY96, MET, MST1R, MYCBP2,
NFAT5, NFATC1, NFATC2, NFATC3, NFATC4, NFKB1, NFKB2, NPC2, NXPE1, NXPE2, NXPE3, NXPE4, PDE6D, PIP, PKHD1, PKHD1L1, PLXNA1, PLXNA2, PLXNA3, PLXNA4, PLXNB1, PLXNB2, PLXNB3, PLXND1, POGLUT2,
POGLUT3, PRKAB1, PRKAB2, RBPJ, RBPJL, REL, RELA, RELB, SAG, SEC63, SNRNP200, SUOX, TGM1, TGM2, TGM3, TGM4, TGM5, TGM6, TGM7, TRIM2, TRIM3, TRIM45, TRIM71, TXNIP, UNC119,
UNC119B, VPS26C

Gene set: Immunoglobulin E-set
Link: https://www.ebi.ac.uk/interpro/entry/IPR014756
